Organism: Homo sapiens
Source: miEAA, NPInter mature

microRNAs (1):
hsa-miR-665

microRNA set: NONHSAG011438
